# meiotic chromosome segregation

Organism: Drosophila melanogaster
Source: Gene Ontology annotations
Aspect: biological process
Evidence codes: IDA direct assay; IEA electronic annotation; IMP mutant phenotype; TAS traceable author statement

The process in which genetic material, in the form of chromosomes, is organized into specific structures and then physically separated and apportioned to two or more sets during M phase of the meiotic cell cycle.

Genes annotated directly (7):
- cup (cup): involved in, IDA PMID:9118812
- Det (Deterin): involved in, IMP PMID:21865602
- mei-9 (meiotic 9): involved in, IMP PMID:12504024
- mei-S332 (meiotic from via Salaria 332): involved in, IMP PMID:25081981; IEA
- mus312 (mutagen-sensitive 312): involved in, IMP PMID:12504024
- nod (no distributive disjunction): involved in, IMP PMID:2144792
- RanGAP (Ran GTPase activating protein): involved in, TAS PMID:12539236

Further genes annotated to more specific terms (73):
aurB, aust, Axs, ball, c(3)G, cal1, Cap-D3, Cap-H2, Cenp-C, Cks30A, cona, corolla, cort, east, Fancd2, gammaTub37C, grau, Grip128, Grip71, Grip75, Incenp, Klp10A, Klp3A, Klp67A, Kmn2,
larp, lwr, mei-218, mei-38, mei-41, Mer, mgr, mod(mdg4), Mps1, mtrm, mts, mud, mus301, mus304, narya, ncd, Ndc80, nenya, Nipped-B, nudE, Nuf2, ord, polo, Pp1-Y1, Pp1-Y2,
Pp2A-29B, PpD5, PpD6, PpN58A, SA1, sau, Spc25, SRPK, Sse, ssp2, sub, Synd, tef, Top2, Topors, tws, uno, vilya, wac, wdb, wisp, wrd, Zw10

Identifier: GO:0045132
Parent terms: is a nuclear chromosome segregation; is a meiotic cell cycle process; part of meiotic nuclear division
Child terms with annotated genes: male meiosis chromosome segregation (16); female meiosis chromosome segregation (15); meiotic chromosome movement towards spindle pole (5); distributive segregation (6); homologous chromosome segregation (17); meiotic sister chromatid segregation (4); meiotic chromosome separation (3); meiotic metaphase chromosome alignment (4); meiotic spindle assembly (25)
